GO term: signal sequence receptor activity
Species: Gallus gallus
Database: Gene Ontology annotations
Description: Binding to a signal sequence, a short stretch of amino acids found in a protein that acts as a signal for its proper localization in the cell.
Identifier: GO:0005048
Parent terms: is a molecular_function
Child terms with annotated genes: peroxisome signal sequence receptor activity (4); endoplasmic reticulum signal sequence receptor activity (3); ER lumen protein retrieval receptor activity (3)
Aspect: molecular function
Evidence codes: IBA biological aspect of ancestor

Genes annotated directly (2):
- SEC61A1 (Sec61 translocon alpha 1 subunit): enables, IBA
- SEC61A2 (Sec61 translocon alpha 2 subunit): enables, IBA

Further genes annotated to more specific terms (10):
- CEMIP (cell migration inducing hyaluronan binding protein)
- KDELR2 (KDEL endoplasmic reticulum protein retention receptor 2)
- KDELR3 (KDEL endoplasmic reticulum protein retention receptor 3)
- LOC107049500 (peroxisomal biogenesis factor 19-like)
- PEX5 (peroxisomal biogenesis factor 5)
- PEX5L (peroxisomal biogenesis factor 5 like)
- PEX7 (peroxisomal biogenesis factor 7)
- SRP14 (signal recognition particle 14)
- SRP54 (signal recognition particle 54)
- SRP68 (signal recognition particle 68)
